# alopecia-intellectual disability syndrome 1

Organism: Homo sapiens
Source: GenCC gene-disease validity submissions

Genes (1):
- AHSG (alpha 2-HS glycoprotein): limited (autosomal recessive, Labcorp Genetics (formerly Invitae)) PMID:28054173 PMID:30315573; limited (autosomal recessive, PanelApp Australia) PMID:9395485 PMID:17389622

Identifier: MONDO:0021035
